NMDA-IN-1
Homo sapiens, Probes & Drugs

Targets (5):
- ADRA1A (adrenoceptor alpha 1A): biochemical pActivity 6.14
- ADRA1B (adrenoceptor alpha 1B): biochemical pActivity 6.14
- ADRA1D (adrenoceptor alpha 1D): biochemical pActivity 6.14
- GRIN1 (glutamate ionotropic receptor NMDA type subunit 1): biochemical pActivity 8.01; cellular pActivity 9.07
- GRIN2B (glutamate ionotropic receptor NMDA type subunit 2B): biochemical pActivity 8.01; cellular pActivity 9.07
